GO term: negative regulation of actin nucleation
Species: Bos taurus
Database: Gene Ontology annotations
Description: Any process that stops, prevents, or reduces the frequency, rate or extent of actin nucleation, the initial step in the formation of an actin filament in which actin monomers combine to form a new filament.
Identifier: GO:0051126
Synonyms: down regulation of actin nucleation; down-regulation of actin nucleation; downregulation of actin nucleation
Parent terms: is a regulation of actin nucleation; is a negative regulation of cytoskeleton organization; is a negative regulation of supramolecular fiber organization
Regulates: negatively regulates actin nucleation
Child terms with annotated genes: negative regulation of Arp2/3 complex-mediated actin nucleation (5)
Aspect: biological process
Evidence codes: IBA biological aspect of ancestor; IEA electronic annotation; ISS sequence or structural similarity

Genes annotated directly (2):
- CORO1A (coronin 1A): involved in, IEA
- ARPIN (actin related protein 2/3 complex inhibitor): involved in, IEA; ISS; IBA

Further genes annotated to more specific terms (5):
PICK1, CORO1B, DNAI3, GMFB, GMFG
